Organism: Xenopus laevis
Source: Alliance of Genome Resources disease annotations
Evidence codes: IEA electronic annotation

Associated genes (19):
- atxn1.L (ataxin 1 L homeolog): implicated via orthology, IEA based on ATXN1 (Hsa)
- atxn1.S (ataxin 1 S homeolog): implicated via orthology, IEA based on ATXN1 (Hsa)
- atxn3.L (ataxin 3 L homeolog): implicated via orthology, IEA based on ATXN3 (Hsa)
- atxn3.S (ataxin 3 S homeolog): implicated via orthology, IEA based on ATXN3 (Hsa)
- atxn7.L (ataxin 7 L homeolog): implicated via orthology, IEA based on ATXN7 (Hsa)
- atxn7.S (ataxin 7 S homeolog): implicated via orthology, IEA based on ATXN7 (Hsa)
- cacna1g.L (calcium channel, voltage-dependent, T type, alpha 1G subunit L homeolog): implicated via orthology, IEA based on CACNA1G (Hsa)
- cacna1g.S (calcium channel, voltage-dependent, T type, alpha 1G subunit S homeolog): implicated via orthology, IEA based on CACNA1G (Hsa)
- nptx1.L (neuronal pentraxin 1 L homeolog): implicated via orthology, IEA based on NPTX1 (Hsa)
- ppp2r2b.L (protein phosphatase 2 regulatory subunit B, beta L homeolog): implicated via orthology, IEA based on PPP2R2B (Hsa)
- ppp2r2b.S (protein phosphatase 2 regulatory subunit B, beta S homeolog): implicated via orthology, IEA based on PPP2R2B (Hsa)
- rab3a.L (RAB3A, member RAS oncogene family L homeolog): implicated via orthology, IEA based on RAB3A (Hsa)
- rab3a.S (RAB3A, member RAS oncogene family S homeolog): implicated via orthology, IEA based on RAB3A (Hsa)
- samd9l.L (sterile alpha motif domain containing 9-like L homeolog): implicated via orthology, IEA based on SAMD9L (Hsa)
- tbp.L (TATA-box binding protein L homeolog): implicated via orthology, IEA based on TBP (Hsa)
- tbp.S (TATA-box binding protein S homeolog): implicated via orthology, IEA based on TBP (Hsa)
- thap11.L (THAP domain containing 11 L homeolog): implicated via orthology, IEA based on THAP11 (Hsa)
- thap11.S (THAP domain containing 11 S homeolog): implicated via orthology, IEA based on THAP11 (Hsa)
- top1mt.L (DNA topoisomerase I mitochondrial L homeolog): implicated via orthology, IEA based on TOP1MT (Hsa)

Further genes annotated to more specific terms (54):
- pum1.L (pumilio RNA binding family member 1 L homeolog)
- camta1.L (calmodulin binding transcription activator 1 L homeolog)
- ttbk2.L (tau tubulin kinase 2 L homeolog)
- zfhx3.S (zinc finger homeobox 3 S homeolog)
- fat2.S (FAT atypical cadherin 2 S homeolog)
- zfhx3.L (zinc finger homeobox 3 L homeolog)
- elovl4.L (ELOVL fatty acid elongase 4 L homeolog)
- itpr1.S (inositol 1,4,5-trisphosphate receptor type 1 S homeolog)
- fgf14.L (fibroblast growth factor 14 L homeolog)
- dab1.L (Dab, reelin signal transducer, homolog 1 L homeolog)
- elovl5.S (ELOVL fatty acid elongase 5 S homeolog)
- dab1.S (Dab, reelin signal transducer, homolog 1 S homeolog)
- tardbp.L (TAR DNA binding protein L homeolog)
- itpr1.L (inositol 1,4,5-trisphosphate receptor type 1 L homeolog)
- elovl4.S (ELOVL fatty acid elongase 4 S homeolog)
- cacna1a.S (calcium channel, voltage-dependent, P/Q type, alpha 1A subunit S homeolog)
- prkcg.S (protein kinase C gamma S homeolog)
- camta1.S (calmodulin binding transcription activator 1 S homeolog)
- becn1.L (beclin 1, autophagy related L homeolog)
- grm1.L (glutamate receptor, metabotropic 1 L homeolog)
- ccdc88c.S (coiled-coil domain containing 88C S homeolog)
- stub1.L (STIP1 homology and U-box containing protein 1, E3 ubiquitin protein ligase L homeolog)
- kcnd3.S (potassium channel, voltage gated Shal related subfamily D, member 3 S homeolog)
- ccdc88c.L (coiled-coil domain containing 88C L homeolog)
- atn1.L (atrophin 1 L homeolog)
- stub1.S (STIP1 homology and U-box containing protein 1, E3 ubiquitin protein ligase S homeolog)
- fgf14.S (fibroblast growth factor 14 S homeolog)
- cacna1a.L (calcium channel, voltage-dependent, P/Q type, alpha 1A subunit L homeolog)
- pum1.S (pumilio RNA binding family member 1 S homeolog)
- atxn2.L (ataxin 2 L homeolog)
- pld3.L (phospholipase D family member 3 L homeolog)
- atxn10.L (ataxin 10 L homeolog)
- ttbk2.S (tau tubulin kinase 2 S homeolog)
- dnmt1.L (DNA methyltransferase 1 L homeolog)
- fat2.L (FAT atypical cadherin 2 L homeolog)
- atxn2.S (ataxin 2 S homeolog)
- elovl5.L (ELOVL fatty acid elongase 5 L homeolog)
- grm1.S (glutamate receptor, metabotropic 1 S homeolog)
- eef2.L (eukaryotic translation elongation factor 2, gene 1 L homeolog)
- pnpt1.S (polyribonucleotide nucleotidyltransferase 1 S homeolog)
- sptbn2.S (spectrin, beta, non-erythrocytic 2 S homeolog)
- dnmt1.S (DNA methyltransferase 1 S homeolog)
- sptbn2.L (spectrin, beta, non-erythrocytic 2 L homeolog)
- prkcg.L (protein kinase C gamma L homeolog)
- eef2.S (eukaryotic translation elongation factor 2, gene 1 S homeolog)
- pld3.S (phospholipase D family member 3 S homeolog)
- afg3l2.L (AFG3-like AAA ATPase 2 L homeolog)
- nop56.L (NOP56 ribonucleoprotein L homeolog)
- tardbp.S (TAR DNA binding protein S homeolog)
- eef2.2.S (eukaryotic translation elongation factor 2, gene 2 S homeolog)
- trpc3.S (transient receptor potential cation channel, subfamily C, member 3 S homeolog)
- trpc3.L (transient receptor potential cation channel, subfamily C, member 3 L homeolog)
- kcnd3.L (potassium channel, voltage gated Shal related subfamily D, member 3 L homeolog)
- atn1.S (atrophin 1 S homeolog)

Disease: autosomal dominant cerebellar ataxia
A cerebellar ataxia that has material basis in autosomal dominant inheritance.
Identifier: DOID:1441
Parent terms: is a autosomal dominant disease; is a cerebellar ataxia
Child terms with annotated genes: spinocerebellar ataxia 5 (2); spinocerebellar ataxia 1 (2); spinocerebellar ataxia 2 (2); spinocerebellar ataxia 6 (2); spinocerebellar ataxia 4 (2); spinocerebellar ataxia 7 (2); spinocerebellar ataxia 10 (1); spinocerebellar ataxia 11 (2); spinocerebellar ataxia 12 (2); spinocerebellar ataxia 14 (2); spinocerebellar ataxia 15 (2); spinocerebellar ataxia 17 (2); autosomal dominant cerebellar ataxia, deafness and narcolepsy (2); spinocerebellar ataxia 19/22 (2); spinocerebellar ataxia 25 (1); spinocerebellar ataxia 26 (3); spinocerebellar ataxia 27A (2); spinocerebellar ataxia 28 (1); spinocerebellar ataxia 29 (2); spinocerebellar ataxia 31 (2); spinocerebellar ataxia 34 (2); spinocerebellar ataxia 36 (1); spinocerebellar ataxia 37 (2); spinocerebellar ataxia 38 (2); spinocerebellar ataxia 40 (2); nonprogressive cerebellar ataxia with mental retardation (2); dentatorubral-pallidoluysian atrophy (2); spinocerebellar ataxia 27B (2); spinocerebellar ataxia 44 (2); spinocerebellar ataxia 45 (2); spinocerebellar ataxia 46 (2); cerebellar ataxia type 42 (2); cerebellar ataxia type 47 (2); cerebellar ataxia type 41 (2); cerebellar ataxia type 48 (2); Machado-Joseph disease (3)
